Organism: Drosophila melanogaster
Source: FlyEnrichr library GO Biological Process GeneRIF
Set type: genes linked to the term through PubMed papers that mention both

Genes (21):
- Arp2 (Actin-related protein 2)
- Arp3 (Actin-related protein 3)
- chb (chromosome bows)
- feo (fascetto)
- Fmr1 (Fragile X messenger ribonucleoprotein 1)
- N (Notch)
- neb (nebbish)
- nuf (nuclear fallout)
- nullo (nullo)
- pav (pavarotti)
- pnut (peanut)
- Rab1 (Rab1)
- Rab11 (Rab11)
- Rala (Ras-like protein A)
- Ran (Ran)
- RtGEF (Rho-type guanine nucleotide exchange factor)
- sau (sauron)
- scra (scraps)
- sti (sticky)
- tral (trailer hitch)
- tum (tumbleweed)

Gene set: protein localization to cleavage furrow (GO:1905345)
